microRNA set: CUGAUGU
Species: Rattus norvegicus
Database: miEAA, miRBase Seed family mature

microRNAs (1):
rno-miR-5132-3p
